PMC3930576-pgen.1004173.s004.xls-3 CNS Up 3 CANCER Down-19 Genes
Homo sapiens, Enrichr library Rummagene signatures

Study: PMC3930576
Set type: gene sets mined from supplementary tables of open-access papers
Resource: https://rummagene.com/

Labelled up (17):
PTH1R, BCL2, MT1X, MT2A, CRYBG3, MID1, IL11RA, FAM107A, NFASC, ITPKC, NFKBIA, KAT2B, AHNAK, CDKN1A, TNFRSF1A, IL4R, DHRS3
